GO term: F-actin monooxygenase activity
Species: Sus scrofa
Database: Gene Ontology annotations
Description: Catalysis of the reaction: L-methionyl-[F-actin] + NADPH + O2 + H+ = L-methionyl-(R)-S-oxide-[F-actin] + NADP+ + H2O.
Identifier: GO:0120501
Parent terms: is a oxidoreductase activity, acting on paired donors, with incorporation or reduction of molecular oxygen, NAD(P)H as one donor, and incorporation of one atom of oxygen
Aspect: molecular function
Evidence codes: IEA electronic annotation

Genes annotated directly (3):
- MICAL1 (microtubule associated monooxygenase, calponin and LIM domain containing 1): enables, IEA
- MICAL2 (microtubule associated monooxygenase, calponin and LIM domain containing 2): enables, IEA
- MICAL3 (microtubule associated monooxygenase, calponin and LIM domain containing 3): enables, IEA
